# oculocutaneous albinism type IV

Organism: Rattus norvegicus
Source: Alliance of Genome Resources disease annotations
Evidence codes: IEA electronic annotation

An oculocutaneous albinism that has material basis in an autosomal recessive mutation of the SLC45A2 gene on chromosome 5p13.2.

Associated genes (1):
- Slc45a2 (solute carrier family 45, member 2): implicated via orthology, IEA based on SLC45A2 (Hsa)

Identifier: DOID:0070098
Synonyms: OCA4; oculocutaneous albinism type 4
Parent terms: is a Nonsyndromic Oculocutaneous Albinism
